3-deoxyglucosone dehydrogenase (NAD+) activity
Rattus norvegicus, Gene Ontology annotations

Catalysis of the reaction: 3-deoxyglucosone + H2O + NAD+ = 2-dehydro-3-deoxy-D-gluconate + 2 H+ + NADH.

Identifier: GO:0106373
Parent terms: is a aldehyde dehydrogenase (NAD+) activity
Aspect: molecular function
Evidence codes: IEA electronic annotation; ISO sequence orthology; ISS sequence or structural similarity

Genes annotated directly (1):
- Aldh1a1 (aldehyde dehydrogenase 1 family, member A1): enables, ISS; IEA; ISO
